autosomal recessive spinocerebellar ataxia 16
Rattus norvegicus, Rat Genome Database disease ontology annotations

An autosomal recessive cerebellar ataxia that is characterized by truncal and limb ataxia resulting in gait instability and that has material basis in homozygous or compound heterozygous mutation in the STUB1 gene on chromosome 16p13.

Identifier: DOID:0080029
Synonyms: SCAR16
Parent terms: is a autosomal recessive cerebellar ataxia
Evidence codes: ISO sequence orthology; ISS sequence or structural similarity

Genes annotated directly (1):
- Stub1 (STIP1 homology and U-box containing protein 1): ISO from OMIM; ISO from ClinVar PMID:10330192; ISS from MouseDO
